# ischemic stroke

Organism: Xenopus tropicalis
Source: Alliance of Genome Resources disease annotations
Evidence codes: IEA electronic annotation

A stroke that is characterized by a blood clot in a blood vessel blocking blood flow to the brain.

Associated genes (5):
- crlf2 (cytokine receptor like factor 2): marker via orthology, IEA based on Crlf2 (Rno)
- grin1 (glutamate ionotropic receptor NMDA type subunit 1): implicated via orthology, IEA based on Grin1 (Rno)
- grin3a (glutamate receptor, ionotropic, N-methyl-D-aspartate 3A): marker via orthology, IEA based on Grin3a (Rno)
- il7r (interleukin 7 receptor): marker via orthology, IEA based on Il7r (Rno)
- ppp2ca (protein phosphatase 2 catalytic subunit alpha): marker via orthology, IEA based on Ppp2ca (Rno)

Identifier: DOID:0051062
Parent terms: is a stroke
